# Cholestasis

Organism: Homo sapiens
Source: Enrichr library GeDiPNet 2023
Set type: genes associated with a disease
Resource: http://gedipnet.bicnirrh.res.in/

Genes (185):
BAAT, BRCA1, B2M, JAG1, CYP8B1, WIPI1, CAT, MIR337, VIL1, MPO, BEX4, BLVRA, DGUOK, HACL1, FGA, HFE, CDKN1B, SERPINE1, MEN1, DNAJC12, MAPK8, MIRLET7B, JUN, CFTR, MAPK1,
HADHB, SAA1, SLC23A1, TGFB1, AMACR, CDKN2C, COL1A1, ICAM1, MIR218-1, MIR27B, MMP2, SERPINA5, UBA5, MAPK3, ADK, IGF1, ALDH1B1, ACTA2, DGAT2, MIR190A, IL1B, SLC51A, IL6, BTG3, KEAP1,
BRCA2, NEK8, HAO2, SORL1, CDKN2B, MPV17, TLR4, HOGA1, FAH, NFE2L2, NFXL1, F2RL3, CCL7, SLC30A10, CFHR5, DCDC2, HBB, NQO1, MIR411, MYD88, SMAD4, FOS, SERPINA1, HJV, STAT1,
PALB2, GTPBP2, INSR, MBOAT1, ATP8B1, MIR143, TMEM117, CYP7A1, NPL, BCAT1, MIR377, ABCC3, MMP9, BCS1L, AKR1D1, ABCB11, IFT140, NR1H4, DNAJB9, KRAS, NOS2, EGR1, HMGB1, MIR875, KANK1,
PALLD, NIBAN1, SLC51B, SNAI1, ABCB4, PCSK1, IFT172, PGCKA1, MAP3K7, SORT1, POMC, TP53, MIR130B, GLIS3, PHKA2, TJP2, MIR24-1, WDR35, APOA1, CXCL2, HSD3B7, TIMP2, NR1H3, MAPK14, CYP7B1,
TMED7, CCN2, ABCC2, FH, CYP27A1, ERLEC1, REEP5, COL6A1, LY96, ALG8, GNAS, LYZ, MAPK9, RELA, CYP1A2, MIRLET7I, CD68, NR1H2, PAN2, ALB, PON1, AP1S1, MAPK13, TIMP1, SRP72,
SLC23A2, SLC10A7, TFAM, NPHP3, ANKS6, GFM1, FARSB, RFLNB, LIPA, VCAM1, CYGB, HSD17B4, COG6, TNF, MIR99A, CDKN2A, PDYN, TLR2, CXCL8, HADHA, SULT2B1, NOS3, CDKN1A, COL3A1, CADPS2,
ALDH8A1, MIR185, HNF1B, AGT, ID4, MIR361, SLC16A2, MYO5B, PHKG2, RDX
